GO term: positive regulation of monocyte differentiation
Species: Homo sapiens
Database: Gene Ontology annotations
Description: Any process that activates or increases the frequency, rate or extent of monocyte differentiation.
Identifier: GO:0045657
Synonyms: up regulation of monocyte differentiation; up-regulation of monocyte differentiation; upregulation of monocyte differentiation
Parent terms: is a positive regulation of myeloid leukocyte differentiation; is a regulation of monocyte differentiation
Regulates: positively regulates monocyte differentiation
Aspect: biological process
Evidence codes: IBA biological aspect of ancestor; IDA direct assay; IEA electronic annotation; IEP expression pattern; IMP mutant phenotype; ISS sequence or structural similarity

Genes annotated directly (10):
- ACIN1 (apoptotic chromatin condensation inducer 1): involved in, IEP PMID:12393560
- CD4 (CD4 molecule): involved in, IDA PMID:24942581
- CD74 (CD74 molecule): involved in, IDA PMID:24942581
- CSF1 (colony stimulating factor 1): involved in, ISS PMID:18566389
- CTNNBIP1 (catenin beta interacting protein 1): involved in, IMP PMID:19569129
- DCSTAMP (dendrocyte expressed seven transmembrane protein): involved in, ISS; IEA
- FES (FES proto-oncogene, tyrosine kinase): involved in, IMP (part of cellular response to vitamin D) PMID:28389358
- HLA-DRB1 (major histocompatibility complex, class II, DR beta 1): involved in, IDA PMID:24942581
- IL34 (interleukin 34): involved in, IDA PMID:23409120; IBA
- ZFP36L1 (ZFP36 like 1 zinc finger CCCH-type): involved in, IDA PMID:26542173
